# combined oxidative phosphorylation deficiency 43

Organism: Homo sapiens
Source: Alliance of Genome Resources disease annotations
Evidence codes: IAGP association of genotype and phenotype

A combined oxidative phosphorylation deficiency that has material basis in homozygous or compound heterozygous mutation in the TIMM22 gene on chromosome 17p13.3.

Associated genes (1):
- TIMM22 (translocase of inner mitochondrial membrane 22): implicated, IAGP

Identifier: DOID:0112116
Synonyms: COXPD43; TIMM22-RELATED DISORDER
Parent terms: is a autosomal recessive disease; is a combined oxidative phosphorylation deficiency
